Compounds and their targets, DGIdb
Organism: Homo sapiens

JNJ-39220675: HRH3 (inhibitor; ChEMBL)
GSK239512: HRH3 (inhibitor; ChEMBL)
IRDABISANT: HRH3 (inhibitor; ChEMBL)
ABT-288: HRH3 (inhibitor; ChEMBL)
PF-03654746: HRH3 (inhibitor; ChEMBL, GuideToPharmacology)
BETAHISTINE: HRH3 (inhibitor; ChEMBL, TdgClinicalTrial); HRH1 (agonist; ChEMBL, TdgClinicalTrial)
GSK-1004723: HRH3 (inhibitor; ChEMBL, TdgClinicalTrial); HRH1 (inhibitor; ChEMBL, TdgClinicalTrial)
JB 98064: HRH3 (inhibitor; GuideToPharmacology)
GSK334429: HRH3 (inhibitor; GuideToPharmacology)
A331440: HRH3 (inhibitor; GuideToPharmacology)
ENERISANT: HRH3 (inhibitor; GuideToPharmacology)
FUB 349: HRH3 (inhibitor; GuideToPharmacology)
GT2394: HRH3 (inhibitor; GuideToPharmacology)
[123I]IODOPROXYFAN: HRH3 (inhibitor; GuideToPharmacology)
A-304121: HRH3 (inhibitor; GuideToPharmacology)
VUF14738: HRH3 (inhibitor; GuideToPharmacology)
VUF14862: HRH3 (inhibitor; GuideToPharmacology)
UCL-2138: HRH3 (inhibitor; GuideToPharmacology)
VUF 4904: HRH3 (inhibitor; GuideToPharmacology)
A-317920: HRH3 (inhibitor; GuideToPharmacology); HRH1 (inhibitor; GuideToPharmacology)
ST-1505: HRH3 (inhibitor; GuideToPharmacology); S1PR1 (agonist; GuideToPharmacology)
ST-1478: HRH3 (inhibitor; GuideToPharmacology); S1PR1 (agonist; GuideToPharmacology)
PITOLISANT HYDROCHLORIDE: HRH3 (inverse agonist; ChEMBL)
VUF-10497: HRH4 (DTC)
VUF-10499: HRH4 (DTC)
REV131: HRH4 (TdgClinicalTrial)
[125I]CCL16 (HUMAN): HRH4 (agonist; GuideToPharmacology)
N,N-DIMETHYLHISTAMINE: HRH4 (agonist; GuideToPharmacology)
2-METHYLHISTAMINE: HRH4 (agonist; GuideToPharmacology)
IMPROGAN: HRH4 (agonist; GuideToPharmacology)
4-METHYLHISTAMINE: HRH4 (agonist; GuideToPharmacology)
N-ETHYLHISTAMINE: HRH4 (agonist; GuideToPharmacology)
VUF 8430: HRH4 (agonist; GuideToPharmacology)
N-α-METHYLHISTAMINE: HRH4 (agonist; GuideToPharmacology)
HTMT: HRH4 (agonist; GuideToPharmacology)
CCL16: HRH4 (agonist; GuideToPharmacology); CCR5 (agonist; GuideToPharmacology); CCR2 (agonist; GuideToPharmacology)
2-(3-BROMOPHENYL)HISTAMINE: HRH4 (agonist; GuideToPharmacology); HRH1 (agonist; GuideToPharmacology)
DIMAPRIT: HRH4 (agonist; GuideToPharmacology); HRH3 (agonist; GuideToPharmacology)
N-[3H]METHYLHISTAMINE: HRH4 (agonist; GuideToPharmacology); HRH3 (agonist; GuideToPharmacology); EHMT2 (DTC)
ADRIFORANT: HRH4 (inhibitor; ChEMBL, DTC, GuideToPharmacology, TTD); HRH3 (inhibitor; GuideToPharmacology)
